Transcription factor: Ubx (Ultrabithorax)
Organism: Drosophila melanogaster
Source: TFLink, small-scale evidence

Targets (12):
- Antp (Antennapedia): DNase I footprinting,inferred by curator [ORegAnno,REDfly]; PMID 2904838, 3215512, 26578589, 8096172, 20965965
- betaTub60D (beta-Tubulin at 60D): DNase I footprinting,inferred by curator [ORegAnno,REDfly]; PMID 20965965, 26578589, 10628847
- Cpr47Ee (Cuticular protein 47Ee): electrophoretic mobility shift assay [REDfly]; PMID 20965965, 17174297; electrophoretic mobility shift assay [REDfly]; PMID 20965965, 17174297
- Dll (Distal-less): DNase I footprinting,inferred by curator [ORegAnno,REDfly]; PMID 20965965, 1358457, 26578589
- dpp (decapentaplegic): DNase I footprinting,chromatin immunoprecipitation assay,inferred by curator,one hybrid [GTRD,ORegAnno,REDfly]; PMID 7821226, 7859741, 7915199, 26578589, 1673656, 22037703 and 3 more
- Egfr (Epidermal growth factor receptor): electrophoretic mobility shift assay [REDfly]; PMID 20965965, 16815386
- ovo (ovo): electrophoretic mobility shift assay [REDfly]; PMID 25557079, 29610332, 20965965
- salm (spalt major): DNase I footprinting,chromatin immunoprecipitation assay,inferred by curator [GTRD,ORegAnno,REDfly]; PMID 20965965, 12070087, 27924024, 26578589
- sna (snail): electrophoretic mobility shift assay [REDfly]; PMID 20965965, 29225023
- tsh (teashirt): DNase I footprinting,chromatin immunoprecipitation assay,inferred by curator [GTRD,ORegAnno,REDfly]; PMID 7555708, 26578589, 27924024, 20965965
- Ubx (Ultrabithorax): DNase I footprinting,electrophoretic mobility shift assay,inferred by curator [ORegAnno,REDfly]; PMID 2904838, 20965965, 26578589, 31589607
- vvl (ventral veins lacking): chromatin immunoprecipitation assay,electrophoretic mobility shift assay [GTRD,REDfly]; PMID 20965965, 31399572, 27924024
